Organism: Bos taurus
Source: Gene Ontology annotations
Aspect: biological process
Evidence codes: ISS sequence or structural similarity

Genes annotated directly (1):
- MEF2C (myocyte enhancer factor 2C): involved in, ISS

Further genes annotated to more specific terms (3):
- PROX1 (prospero homeobox 1)
- BMP10 (bone morphogenetic protein 10)
- NKX2-6 (NK2 homeobox 6)

GO term: ventricular cardiac muscle cell differentiation
The process in which a relatively unspecialized cell acquires specialized features of a ventricular cardiac muscle cell. Cardiac muscle cells are striated muscle cells that are responsible for heart contraction. The ventricle is the part of the heart that pumps blood out of the organ.
Identifier: GO:0055012
Synonyms: ventricular cardiomyocyte differentiation; ventricular heart muscle cell differentiation
Parent terms: is a cardiac muscle cell differentiation
Child terms with annotated genes: ventricular cardiac muscle cell development (3)
